autophagosome-lysosome fusion
Danio rerio, Gene Ontology annotations

The process in which autophagosomes, double-membraned vesicles containing cytoplasmic material, fuse with a vacuole (yeast) or lysosome (e.g. mammals and insects). In the case of yeast, inner membrane-bounded structures (autophagic bodies) appear in the vacuole. Fusion provides an acidic environment and digestive function to the interior of the autophagosome.

Identifier: GO:0061909
Synonyms: autophagosome-vacuole fusion
Parent terms: is a vesicle fusion; part of macroautophagy
Aspect: biological process
Evidence codes: IBA biological aspect of ancestor; ISS sequence or structural similarity

Genes annotated directly (2):
- arl8ba (ARF like GTPase 8Ba): involved in, ISS
- ykt6 (YKT6 v-SNARE homolog (S. cerevisiae)): involved in, IBA
